Organism: Rattus norvegicus
Source: Rat Genome Database disease ontology annotations
Evidence codes: ISO sequence orthology; ISS sequence or structural similarity

Genes annotated directly (20):
- Acvrl1 (activin A receptor like type 1): ISS from MouseDO
- Braf (B-Raf proto-oncogene, serine/threonine kinase): ISO from ClinVar PMID:31891627
- Cdh2 (cadherin 2): ISO from ClinVar PMID:25741868
- Egfr (epidermal growth factor receptor): ISO from ClinVar PMID:25741868
- Eng (endoglin): ISO from ClinVar PMID:15879500; ISO PMID:24520391; ISS from MouseDO | disease progression, ISO PMID:24876084
- Flt1 (Fms related receptor tyrosine kinase 1): ISO PMID:11220380
- Gli2 (GLI family zinc finger 2): ISO from ClinVar PMID:25741868
- Il17rd (interleukin 17 receptor D): ISO from ClinVar PMID:25741868
- Il6 (interleukin 6): ISO from CTD; ISO from OMIM
- Kdr (kinase insert domain receptor): ISO PMID:11220380
- Kras (KRAS proto-oncogene, GTPase): ISO from CTD; ISO from OMIM; ISO from ClinVar PMID:11668624; 2 more
- Lemd3 (LEM domain containing 3): ISO from ClinVar PMID:25741868
- Map4k4 (mitogen-activated protein kinase kinase kinase kinase 4): ISO from ClinVar PMID:25741868
- Nlrp3 (NLR family, pyrin domain containing 3): ISO from ClinVar
- Notch4 (notch receptor 4): ISO PMID:19546852; ISO from ClinVar PMID:25741868; ISS from MouseDO
- Pitpnm3 (PITPNM family member 3): ISO from ClinVar PMID:25741868
- Prex2 (phosphatidylinositol-3,4,5-trisphosphate-dependent Rac exchange factor 2): ISO from ClinVar PMID:25741868
- Sars1 (seryl-tRNA synthetase 1): ISO from ClinVar PMID:25741868
- Vegfa (vascular endothelial growth factor A): ISO PMID:16388189
- Zfyve16 (zinc finger FYVE-type containing 16): ISO from ClinVar PMID:25741868

Further genes annotated to more specific terms (2):
- Gna14 (G protein subunit alpha 14)
- Kat6a (lysine acetyltransferase 6A)

Disease: arteriovenous malformations of the brain
A central nervous system benign neoplasm that derives from endothelial cells and that is located in the brain.
Identifier: DOID:0060688
Synonyms: BAVM; Cerebral Arteriovenous Malformation; cerebral arteriovenous malformations; congenital intracranial arteriovenous malformations; intracranial arteriovenous malformation; intracranial arteriovenous malformations
Parent terms: is a central nervous system benign neoplasm; is a arteriovenous malformation; is a intracranial arterial disease; is a Central Nervous System Vascular Malformations
Child terms with annotated genes: CEREBROFACIAL ARTERIOVENOUS METAMERIC SYNDROME (1); Vein of Galen Malformations (1)
